Organism: Xenopus tropicalis
Source: Gene Ontology annotations
Aspect: molecular function
Evidence codes: IBA biological aspect of ancestor; IEA electronic annotation

Genes annotated directly (1):
- atic: enables, IEA; IBA

GO term: IMP cyclohydrolase activity
Catalysis of the reaction: IMP + H2O = 5-formamido-1-(5-phosphoribosyl)imidazole-4-carboxamide.
Identifier: GO:0003937
Parent terms: is a cyclohydrolase activity
